# juvenile myelomonocytic leukemia

Organism: Xenopus laevis
Source: Alliance of Genome Resources disease annotations
Evidence codes: IEA electronic annotation

A myelodysplastic/myeloproliferative neoplasm that is characterized by the uncontrolled growth of monocytes.

Associated genes (9):
- arhgap26.S (Rho GTPase activating protein 26 S homeolog): implicated via orthology, IEA based on ARHGAP26 (Hsa)
- arhgap26.L (Rho GTPase activating protein 26 L homeolog): implicated via orthology, IEA based on ARHGAP26 (Hsa)
- nf1.S (neurofibromin 1 S homeolog): implicated via orthology, IEA based on NF1 (Hsa)
- akap12.S (A-kinase anchoring protein 12 S homeolog): implicated via orthology, IEA based on AKAP12 (Hsa)
- akap12.L (A-kinase anchoring protein 12 L homeolog): implicated via orthology, IEA based on AKAP12 (Hsa)
- jak3.L (Janus kinase 3 (a protein tyrosine kinase, leukocyte) L homeolog): implicated via orthology, IEA based on JAK3 (Hsa)
- nf1.L (neurofibromin 1 L homeolog): implicated via orthology, IEA based on NF1 (Hsa)
- cbl.S (Cbl proto-oncogene, E3 ubiquitin protein ligase S homeolog): implicated via orthology, IEA based on CBL (Hsa)
- cbl.L (Cbl proto-oncogene, E3 ubiquitin protein ligase L homeolog): implicated via orthology, IEA based on CBL (Hsa)

Identifier: DOID:0050458
Synonyms: JMML; juvenile chronic myelogenous leukemia; juvenile myelomonocytic leukemias
Parent terms: is a myelodysplastic/myeloproliferative neoplasm; is a myeloid leukemia
